# heat-shock-proteins

Organism: Homo sapiens
Source: Harmonizome dataset Phosphosite Textmining Biological Term Annotations
Set type: biological term
Association: protein-biological term associations by occurrence of biological term in abstracts of publications describing phosphosite on protein
Measurement: association by text-mining

Genes (94):
ACACA, AKT1, ATG13, BAD, BRAF, CBL, CDC37, CDKN1A, CFL1, CRYAB, DAPK1, EIF2S1, EIF4EBP1, ERBB2, ERN1, ESR1, FER, FKBP4, FOXO1, GRIA1, GSK3A, GSK3B, GTF2I, HDAC5, HSF1,
HSF4, HSP90AA1, HSP90AB1, HSPA1A, HSPA5, HSPB1, HSPB6, HSPB8, JUN, LCK, LIMK1, MAP3K5, MAPK1, MAPK14, MAPK3, MAPK8, MAPKAPK2, MAPKAPK3, MAPKAPK5, MAPT, MDM2, MTOR, MYL12B, MYL9, NFAT5,
NFKBIA, NOS3, NR1H4, NR1I2, NTRK1, NUCLEOLIN, ODF1, ODF2, PAH, PAK1, PAK2, PDIA3, PDPK1, PNCK, PPARGC1A, PPP1CA, PRKAA1, PRKAA2, PRKCD, PRKCI, PTGES3, PTK2, PTK2B, PTPN6, PXN,
RACK1, RB1, RIN1, RPS6, RPS6KB1, SGK1, SMAD3, SP1, SQSTM1, SRC, STAT1, STAT3, STIP1, SUGT1, TELO2, TP53, ULK1, VIM, WWOX
